Transcription factor: RNT1 (ribonuclease III)
Species: Saccharomyces cerevisiae
Database: TFLink, small- and large-scale evidence

Targets (6):
VHS2, BUD22, TY1A-ML2, TY1B-ML2, VPS71, FLX1
